Organism: Mus musculus (genes given as human orthologs)
Source: Harmonizome dataset Allen Brain Atlas Adult Mouse Brain Tissue Gene Expression Profiles
Set type: tissue
Association: gene-tissue associations by differential expression of gene across tissues
Measurement: gene expression by in situ hybridization

High expression (199):
DUSP3, SCN1B, ATP2B2, IL17RA, MYL4, PHYHIPL, PPID, NDFIP2, C1orf210, RAP1GDS1, CACNB4, GPR21, GASK1B, WDR5, DCBLD2, MUC20, PFKP, SORCS1, FAM8A1, SNAP25, LRP1, QTMAN, OR2B11, CIT, MSH5,
ABCD2, KRT80, GPR20, CDPF1, SPATA31F1, OR10J5, PIP5K1C, LPCAT4, SLC24A2, TNPO2, NEXN, BLNK, SMAP1, NETO2, AFAP1L1, PTK2, IER5, GSTK1, KCNT2, C6orf163, GK, SGTB, CAMK1G, MICAL1, GABRG2,
TMEM247, NIBAN1, SATB2, CCR10, ZIC4, ZNF382, C8G, PIP4K2A, CYRIB, LIMCH1, PIGW, PHF24, SYT12, SLC30A4, DKKL1, PCNX2, ELL2, YPEL3, SRPX, PRICKLE1, LY6E, DIRAS2, TMEM196, HS3ST2, ARC,
IGFBP4, FOXN4, CLDN17, RAD18, ITGB3, DENND5B, LOC101928220, CLRN1, VIPR1, TPPP2, TPGS2, KLF10, GPBAR1, ACTR1B, PAK5, SETD3, LNX1, KIF20A, PPIF, HGF, PDCD10, CCL21, RELL1, WNT10A, EFHD2,
YBX2, TTC9B, ERCC1, FAM20A, NEK6, RFTN2, C1R, WARS2, EPHB6, RPAP3, ECD, STARD3, KCNRG, GFRA2, CLK3, AMDHD1, KLF9, CAV2, ADAM18, TMEM178A, PPM1L, STAMBP, CUZD1, ARL8B, ATP6V0D1,
VPS8, CHMP7, GNL1, CYFIP2, ZNF281, RAB1A, PRKAR1B, LARP4B, HECW2, OR2C1, ADAM33, MAPK8, R3HDM2, PDCD1, MMADHC, WASHC5, TERB1, TBR1, PLCL2, EID2, WDR45B, TNFSF18, C7orf25, UGT2B7, ACTR6,
POU5F2, TMEM200A, GSC2, CFAP251, GGPS1, FBXO9, NCEH1, ALDH3A2, KLHL20, MLLT3, PRKAG1, EGLN3, UNC13A, CTNNA2, PIN4, IGSF9B, JDP2, USP44, YEATS4, UQCC4, SMTNL1, DUS4L, TRPM8, LZIC, HSD17B4,
CCDC166, TMEM220, AFG1L, ZNF830, LOC728637, FBXL3, CDKL5, PRKCB, UNC50, STRBP, BMERB1, KCNK2, BRSK2, PAMR1, HIPK4, CYB5A, TSPAN5, TVP23B, KCNH7, ATP6V1D, BTBD8, PRPF39, CYB5R4, ZMIZ2

Low expression (330):
BLOC1S4, ART4, GPC6, SLC22A12, LHFPL3, LCTL, CBLN3, CHAD, DPPA4, TNIP3, EPPIN-WFDC6, MAGEB1, TMUB1, SLC25A24, PALB2, MEP1B, UNG, LHX5, TINAGL1, SMOC1, CHIA, AXIN1, GLUD1, SLC22A13, DNAJC5G,
OR52J3, NFE2L2, AQP4, TAS2R42, ALDH9A1, RGS9BP, KRCC1, ZNF658, STEAP3, CCDC177, SLC39A12, SPARC, NDNF, GJA1, CLU, ELMO3, EDDM3B, MYLK, SLC9B1, SLC15A3, ZNF618, MLC1, COX16, TUBE1, CFAP418,
ADAM28, N4BP2, HLA-DQA1, MED8, SLC9B2, GBP6, TMEM181, CHRM5, MACROD1, EPO, RPL12, DSP, CD177, GLRA3, CDC42EP5, BCL2A1, DNASE2, NECAB2, CFD, GLB1L3, VANGL2, KCNE4, HDAC10, STAT3, ISL1,
CD96, TFPI, FERMT3, CAMK2D, C5AR2, PTTG1IP, NXT2, CDH23, MS4A3, PIEZO2, SPINT2, CTF1, FHL1, RLBP1, FCGRT, ATP2C2, MAPK3, NLRC5, ARHGAP6, KCTD19, TIMP3, IL17RB, VAV1, CCDC106, CLRN3,
PCSK6, ATF3, SLC6A4, NAT8, ADCY7, EXO5, BPIFA3, MGP, MSS51, ISLR, ZNF598, MTNAP1, MAP3K20, CRISPLD2, MASP2, HEPACAM2, NRP2, SCARB1, C1QL2, CACNB2, SSC4D, A2M, GPN3, FABP12, ASPN,
CST3, MMP9, LRAT, ASPM, FAM161A, SLC6A12, BPIFA1, SLAMF7, HAP1, CNPY1, RBP1, STPG4, ISOC1, ATP1A2, CALB2, METTL21A, GPR171, CDKL4, APOE, SLC6A11, GPR45, RFX3, SNX22, CACNG5, LRIG1,
C5orf46, PELO, RBPMS, COLEC12, STKLD1, EIF4A3, CMTM8, ZNF558, GMPS, MCPH1, RTEL1, FCER1G, PLCD1, MT-ND3, BEST2, SLC2A4, SERPING1, PLXNB2, DPP6, TAS2R40, ABCC6, LYZ, C4orf51, CD200R1, ITGB5,
HIBCH, VSX2, EXOSC1, WEE2, ABCG8, TEK, COL9A1, MORC4, CCL1, EMP1, MORN2, ZNF263, AKNA, STYXL2, HTR2C, CXCL12, SLC13A3, POLK, ARL14, NHSL1, APOOL, TXNIP, KCND3, FAM89B, BIK,
BEX3, MYCBPAP, OGFOD3, CD74, ADHFE1, WDR6, SOX13, ANKRD65, TMPRSS11A, KRT26, MYL9, RLIG1, BAIAP3, SLC12A3, BTNL2, PIGV, SLC8B1, SREBF1, HMGCS2, COL5A2, IL17RC, SMPD2, ANO6, MKRN2OS, REC8,
SERPINF1, ADAMTS6, SULT1C3, GUCY2F, STAT1, JUNB, GBP2, NAA80, CFH, NOTCH3, PFN4, HTR2B, SRPRA, MBD5, IPO13, PLD2, KCTD4, ACSM4, MNMIP1, ZNG1A, TAS2R1, CRLF2, MYL12B, SLC16A4, HOPX,
SLC45A2, SEBOX, MGMT, PRUNE2, CCNO, LGALS9B, FZD8, JUN, IRF1, ZBTB49, VAT1L, TNNI3, ZCRB1, PNMA8B, STAB1, STX16, TMEM106C, SLAMF9, ACADSB, COLEC10, IL13RA1, KDF1, POU4F1, ATP1B2, DECR1,
ASB6, PAH, TRIP4, ITIH5, SCGB3A1, QKI, PTRHD1, LCP2, LCN9, BICC1, SAMHD1, GEMIN4, PPP1R3B, GNGT1, MICU2, NRG4, ZNF778, CACUL1, GPR108, LETMD1, SUV39H2, FGFR1, AKR1D1, EPHX1, PRDM9,
GLDN, DLX2, UAP1L1, LRCOL1, DLX1, MTR, VPREB3, CYP1B1, CTNNA3, HLX, IRAK1, HDGF, RNASET2, ECH1, GABARAP, ELMO1, FLT1, PPP1R27, AMY2B, SERPINH1, ATP11A, CACHD1, KLHL34, HEMGN, GNG7,
CDH17, SLC7A5, EBF3, DNA2, STEAP4

Gene set: layer 6 of PCx
